Organism: Homo sapiens
Source: Enrichr library Rummagene transcription factors
Set type: gene sets mined from supplementary tables of open-access papers
Resource: https://rummagene.com/

Genes (562):
ABCC1, ABCD3, ABRAXAS2, ACADSB, ACADVL, ACO2, ACOT9, ACP3, ACSS2, ACTR1A, ADAM17, ADSL, ADSS2, AGO2, AHCTF1, ALG5, AMPD2, ANKHD1, ANKHD1-EIF4EBP3, ANKRD44, ANKS1A, ANXA5, AP3S1, APOB, APOE,
ARAF, ARFGAP1, ARHGAP27, ARHGAP30, ARHGAP45, ARHGEF7, ARL8A, ARPC1A, ARPC4, ATAD1, ATG12, ATP11A, ATP13A3, ATP1B1, ATP5MG, ATP5MGL, ATP5PF, ATP6AP2, ATP6V0A1, B2M, BAG1, BECN1, BIN2, BLMH, BPNT2,
BRCA1, BRCC3, BST1, BST2, BTRC, BZW1, BZW2, C1QBP, C2, C5AR1, CA2, CAD, CALR, CAPN1, CAPZB, CARD9, CARS2, CASP8, CBR1, CCAR2, CCDC134, CCDC25, CD2AP, CD33, CD55,
CD74, CD99L2, CDC40, CDK1, CDK11A, CDK11B, CDK5, CEP170, CHERP, CHMP1A, CHMP5, CHMP7, CHTOP, CIAO1, CIAPIN1, CLCC1, CLIC4, CLIC6, CLTA, COL1A2, COMMD7, COPS7A, COX4I1, CPM, CPSF6,
CPT2, CSF1R, CSNK1A1, CSNK2B, CTNNBL1, CTR9, CTSG, CUL1, CYB5R1, CYLD, DAP3, DAZAP1, DCTD, DCTN1, DCTN3, DDT, DDTL, DDX24, DDX46, DDX5, DDX6, DEK, DHODH, DHX15, DHX38,
DHX8, DIP2B, DNAJC5, DNM2, DR1, DSTN, DTYMK, ECHDC1, EHBP1L1, EIF2AK2, EIF2B1, EIF3D, EIF3M, EIF4G1, EIF4H, EIF5, ELMO1, EMB, EMC1, EMG1, ENOPH1, EPS15L1, ERGIC3, ERLEC1, ERMP1,
FAF1, FBP1, FCGRT, FDPS, FEN1, FH, FIP1L1, FKBP1A, FKBP1C, FKBP2, FKBP3, FKBP8, FLII, FNDC3A, FUBP1, FUCA2, FXN, G3BP1, GAPDH, GAPVD1, GAR1, GBF1, GEMIN5, GFUS, GGT1,
GGT2P, GGT3P, GGTLC1, GGTLC2, GGTLC3, GID8, GIT2, GLB1, GLUD1, GLUD2, GLYR1, GMIP, GMPPB, GNAI2, GNAQ, GNPTG, GOLPH3, GORASP2, GPD1L, GPHN, GPX4, GRHPR, GRIPAP1, GRSF1, GSTM3,
GTF2B, GUSB, H6PD, HDAC1, HEATR1, HIBCH, HINT1, HMOX1, HNRNPA0, HNRNPA2B1, HNRNPA3, HNRNPLL, HOOK3, HS1BP3, HSP90AA1, HSP90AA4P, IFI35, IKBKB, IKBKG, IRGQ, ITGA4, ITGAM, ITPR1, IVD, JPT1,
JPT2, KGD4, KPNA3, LDAH, LGALS3, LPP, LRRC57, LRRC59, LUC7L3, LUZP1, LYAR, LYPLAL1, MAEA, MAGED2, MAN2C1, MAPK14, MAPKAPK3, MARK2, MARK3, MAT2A, MAVS, MCM3, MCM5, MCM7, ME1,
MEFV, MICAL1, MICOS10, MICOS13, MIX23, MMP14, MMUT, MOV10, MPI, MRPL1, MRPS18B, MRPS27, MRPS35, MRPS5, MRTO4, MSRA, MTCH2, MTHFD1L, MTHFR, MTMR6, MTRES1, MTREX, MYL6, MYO9B, NAGK,
NAPA, NAPG, NAXE, NCAPD2, NCAPH, NDUFA3, NDUFA6, NDUFA9, NDUFAF4, NDUFB11, NDUFC2, NDUFC2-KCTD14, NEDD8, NELFB, NIPSNAP3A, NIPSNAP3B, NME1-NME2, NME2, NME2P1, NMNAT1, NOC2L, NOP10, NQO2, NRBP1, NUDCD1,
NUDT5, NUP50, NVL, OCIAD1, OGFR, OGT, OSTF1, OTULIN, P2RX4, P3H1, PARP12, PARP4, PATL1, PBXIP1, PCCA, PCMT1, PCNP, PCYT1A, PDCL3, PDPR, PDXDC1, PDXDC2P, PFAS, PFKL, PFKP,
PGAM1, PGAM4, PHPT1, PI4KA, PIEZO1, PIK3R1, PIK3R4, PIP4K2A, PLAA, PLEKHA2, PML, PMPCA, PNPT1, POLR2B, POP1, PPA2, PPIB, PPIL3, PPM1A, PPP1CA, PPP1CB, PPP2R5A, PPP4R3A, PPP6R3, PREP,
PRKAG1, PRKAR1A, PRKCB, PRPF3, PRPF31, PRPF38A, PRPS1, PRRC2A, PSAT1, PSMB10, PSMB3, PSMD7, PSMD8, PSMD9, PSME3, PSTPIP2, PTBP1, PTBP3, PTDSS1, PTGES2, PTK2B, PTTG1IP, PUDP, PUS7, QARS1,
RAB10, RAB29, RAB31, RAD21, RARS2, RASSF2, RBM10, RBM12, RBM12B, RBM14, RBM14-RBM4, RBM17, RBM28, RBM4B, RBMS1, RBPJ, RBX1, RCC2, RCN2, REEP4, RELB, REPS1, RFC4, RIPK1, RLF,
RNASEH2B, RNF20, RNMT, ROCK1, RP2, RPA2, RPA3, RPAP3, RPL12, RPL13, RPL14, RPL18, RPL22, RPL23, RPL27A, RPL3, RPL31, RPL35A, RPL7L1, RPL8, RPS15A, RPS17, RPS20, RPS23, RPS24,
RPS4X, RPS6, RPS6KA1, RPS9, RRAGC, RRBP1, RRP8, RSU1, S100A11, S100A4, S100A6, S100A8, SAFB2, SAMSN1, SAP30BP, SASH3, SBDS, SCARB2, SCCPDH, SCPEP1, SCYL1, SDHA, SDHB, SDSL, SEC13,
SEC23B, SEC23IP, SEL1L, SERPINB6, SETD3, SF1, SFPQ, SFSWAP, SIGLEC6, SIPA1, SIRPA, SKIC8, SLC20A2, SLC25A20, SLC25A3, SLC25A4, SLC25A5, SLC2A5, SLTM, SMARCD2, SNRNP70, SNRPC, SNRPD1, SNU13, SNX1,
SOD2, SORD, SPTAN1, SPTLC1, SRGAP2, SSH3, SSNA1, SSR3, SSR4, STAT5A, STAU1, STING1, STRN3, STT3A, STX12, STXBP3, SUPT5H, SURF6, SYMPK, SYPL1, TACO1, TATDN1, TCERG1, TCIRG1, TECR,
TGM2, TGOLN2, THOC3, TIAL1, TIMM10, TIMM13, TMED2, TMED9, TMEM192, TMX2, TMX3, TNPO1, TOMM5, TOMM70, TOR1AIP2, TPT1, TPT1P8, TRAPPC8, TRAPPC9, TRNT1, TTLL12, TXLNA, TXNDC12, TYK2, U2SURP,
UBE2E1, UBE2I, UBE2Q1, UBE2V2, UBE4A, UBQLN2, UBXN7, UGDH, UNC45A, UPF1, UQCC2, UQCRB, UQCRC1, USP11, UTP23, VAPA, VIM, VIRMA, VPS28, VPS33B, VPS36, VRK1, WAS, WBP11, WBP2,
WDR33, WDR5, WNK1, XPO1, XPOT, XRCC4, YTHDF3, ZC3H14, ZC3HC1, ZNF512, ZRANB2, ZW10

Set: PMC9675280-12950 2022 317 MOESM2 ESM.xlsx-LPS BB-Cl Vs LPS-Unnamed 1 IRF6
Study: PMC9675280
